# detection of mechanical stimulus involved in sensory perception of sound

Organism: Gallus gallus
Source: Gene Ontology annotations
Aspect: biological process
Evidence codes: IBA biological aspect of ancestor; IEA electronic annotation

The series of events involved in the perception of sound vibration in which the vibration is received and converted into a molecular signal.

Genes annotated directly (7):
- CHRNA10 (cholinergic receptor, nicotinic, alpha 10 (neuronal)): involved in, IBA
- KCNQ1 (potassium voltage-gated channel subfamily Q member 1): involved in, IEA
- KIT (KIT proto-oncogene, receptor tyrosine kinase): involved in, IEA
- PTPRQ (protein tyrosine phosphatase, receptor type Q): involved in, IBA
- TMC1 (transmembrane channel like 1): involved in, IBA
- TMC2 (transmembrane channel like 2): involved in, IBA; IEA
- WHRN (whirlin): involved in, IEA

Identifier: GO:0050910
Synonyms: detection of sound; hearing, sensory transduction of sound; perception of sound, detection of mechanical stimulus; perception of sound, sensory detection of mechanical stimulus; perception of sound, sensory transduction of mechanical stimulus; sensory detection of mechanical stimulus during perception of sound
Parent terms: is a nervous system process; is a detection of mechanical stimulus involved in sensory perception; part of sensory perception of sound
